Organism: Homo sapiens
Source: DGIdb

Targets (15):
- APOA5 (apolipoprotein A5): PharmGKB
- APOC3 (apolipoprotein C3): PharmGKB
- ARHGAP28 (Rho GTPase activating protein 28): PharmGKB
- BMP7 (bone morphogenetic protein 7): PharmGKB
- CPT1A (carnitine palmitoyltransferase 1A): PharmGKB
- DOK5 (docking protein 5): PharmGKB
- GATA3 (GATA binding protein 3): PharmGKB
- HLA-DQA1 (major histocompatibility complex, class II, DQ alpha 1): PharmGKB
- HLA-DQB1 (major histocompatibility complex, class II, DQ beta 1): PharmGKB
- HLA-DRB1 (major histocompatibility complex, class II, DR beta 1): PharmGKB
- IGHMBP2 (immunoglobulin mu DNA binding protein 2): PharmGKB
- LINC00251 (long independently transcribed non-coding RNA 251): PharmGKB
- PNPLA3 (patatin like domain 3, 1-acylglycerol-3-phosphate O-acyltransferase): PharmGKB
- TPMT (thiopurine S-methyltransferase): PharmGKB
- UGT1A1 (UDP glucuronosyltransferase family 1 member A1): PharmGKB

Compound: PEGASPARGASE
